Organism: Danio rerio
Source: FishEnrichr library GO Cellular Component 2018
Set type: genes annotated to a Gene Ontology cellular component

Genes (28):
LOC100005038 LOC100331508 sept2 septin10 septin12 septin15 septin3 septin4a septin5a septin5b septin6 septin7a septin7b septin8a septin8b septin9a septin9b si:ch211-282j17 si:ch211-285c6 si:ch73-170d6 si:dkey-187j14 si:dkey-201l21 zgc:162239 zgc:171695 zgc:172065
zgc:172075 zgc:195077 zgc:63587

Set: septin ring (GO:0005940)
